GO term: UTP biosynthetic process
Species: Dictyostelium discoideum
Database: Gene Ontology annotations
Description: The chemical reactions and pathways resulting in the formation of UTP, uridine (5'-)triphosphate.
Identifier: GO:0006228
Synonyms: UTP anabolism; UTP biosynthesis; UTP formation; UTP synthesis
Parent terms: is a nucleoside triphosphate biosynthetic process; is a pyrimidine ribonucleoside triphosphate biosynthetic process; is a pyrimidine ribonucleotide biosynthetic process; is a UTP metabolic process
Aspect: biological process
Evidence codes: IEA electronic annotation

Genes annotated directly (3):
- ndkC-1 (NDP kinase): involved in, IEA
- ndkC-2 (NDP kinase): involved in, IEA
- ndkM (NDP kinase): involved in, IEA
